# Vascular Calcification

Organism: Homo sapiens
Source: Enrichr library PhenGenI Association 2021
Set type: genes mapped to variants associated with a trait
Resource: https://www.ncbi.nlm.nih.gov/gap/phegeni

Genes (142):
ABCA1, ADAMTS3, ADAMTS7, ADAMTS9, APOB, APOC1, AQP9, ARL2BPP7, ARMH3, ATXN3, BARHL2, BLOC1S5-TXNDC5, BRINP3, C2CD5, CACNA1E, CAPS2, CASC17, CCDC157, CDH9, CDKN2B-AS1, CETP, CICP10, COL4A1, COL4A2, CXCL3,
CXCL5, DMRTA1, DNAH6, DNM1P46, DOCK7, ELOVL2, EMP1, EPGN, EREG, F12, FAM8A6P, FBXO15, FBXO3, FLJ36777, G6PC2, GALNT2, GC, GCKR, GOT2P1, GRK6, GRM8, GSC2, HERPUD1, HMGB3P19, HNRNPA1P67,
IFT88, ISX, KCNK10, KCNK13, KCNQ3, KLF6, KLKB1, KRT18P18, LARGE-AS1, LDLR, LINC00907, LINC01152, LINC01535, LINC01559, LINC01699, LMO2, LOC102724465, LOC102724766, LOC157273, LOC285097, LPL, LRP6, LRRC37A7P, LRTM1, LYSMD4,
MARVELD3, MEMO1P2, MIR3924, MIR4499, MIR548AV, MROH5, MRPS35P3, MSI2, MTND3P4, MTND4P13, MYO1E, NEFH, NPFFR2, NRG1, NUMB, PCIF1, PHACTR1, PITRM1-AS1, PLD5, PLTP, PMFBP1, PRICKLE2-AS3, PRKCA, RFPL1, RGS2,
RNA5SP73, RPL11P1, RPL21P59, RPL30P9, RPS15P6, RPS27AP11, RPSAP20, RYR3, SCARNA27, SEMA6D, SERPINA1, SF3A1, SILC1, SLC1A1, SLC1A4, SLC25A1, SLC25A52, SLC35B3, SOCS5P5, SORCS2, SOX11, SPATA6L, SPATA7, SPRYD4, ST8SIA1,
STEAP2-AS1, SUCLG1, TAT, TM4SF5, TMEM258, TPT1P3, TXNL4B, UBA52P6, UTP20, WDFY4, WDR33, WNT5A, YWHAQP6, ZFPM2, ZNF101P2, ZNF326, ZPR1
